Phenotype: ciliary zone
Species: Danio rerio
Database: ZFIN single-gene phenotypes, by affected structure or process
Description: Multi-tissue structure that attach the zonules, that suspend the lens, to the eye.  The ciliary zone secretes aqueous humor.  Unlike mammals zebrafish the ciliary zone dose not contain processes or a circumferential band of muscle.
Identifier: ZFA:0001203
Synonyms: ciliary epithelial zone
Parent terms: is a anatomical entity; is a multi-tissue structure; part of anterior segment eye
Aspect: zebrafish anatomy

Genes whose perturbation gives this phenotype (3):
- surf1 (SURF1 cytochrome c oxidase assembly factor): (malformed) surf1<cri1/cri1> ZDB-PUB-230217-33
- lrp2a (low density lipoprotein receptor-related protein 2a): (hypertrophic) lrp2a<mw1/mw1> ZDB-PUB-110317-36
- guca1c (guanylate cyclase activator 1C): (epithelium absent) guca1c<ucl1/ucl1> (AB) ZDB-PUB-200520-1
